increased leukemia incidence
Mus musculus, Mouse Genome Informatics, Mammalian Phenotype annotations of single-gene genotypes

higher than normal incidence of a cancer characterized by progressive proliferation of abnormal leukocytes in hematopoietic tissues, organs and blood

Identifier: MP:0002026
Synonyms: increased leucaemia incidence; increased leukaemia incidence
Parent terms: is a increased classified tumor incidence; is a increased hemolymphoid system tumor incidence
Child terms with annotated genes: increased acute promyelocytic leukemia incidence (2); increased chronic myelocytic leukemia incidence (8); increased acute lymphoblastic leukemia incidence (2); increased chronic lymphocytic leukemia incidence (1); increased acute myeloid leukemia incidence (1)

Genes whose perturbation gives this phenotype (32):
- Arid4a (AT-rich interaction domain 4A): Arid4a<tm1Alb>/Arid4a<tm1Alb> PMID:18728284
- Asxl1 (ASXL transcriptional regulator 1): Asxl1<tm1.1Mjxu>/Asxl1<+> PMID:24255920
- Atm (ataxia telangiectasia mutated): Atm<tm1Mfl>/Atm<+> PMID:12195425
- Blnk (B cell linker): Blnk<tm1Dkit>/Blnk<tm1Dkit> PMID:12818163
- Bub1b (BUB1B, mitotic checkpoint serine/threonine kinase): Bub1b<tm1.1Hsl>/Bub1b<+> PMID:23878276
- Cebpa (CCAAT/enhancer binding protein alpha): Cebpa<tm8.1Nerl>/Cebpa<tm8.1Nerl> PMID:18394553
- Crebbp (CREB binding protein): Crebbp<tm1Dli>/Crebbp<+> PMID:10673499
- Ctsg (cathepsin G): Ctsg<tm2.1(PML/RARA)Ley>/Ctsg<+> PMID:12750176; Ctsg<tm2.1(PML/RARA)Ley>/Ctsg<tm2.1(PML/RARA)Ley> PMID:12750176; Ctsg<tm1Ley>/Ctsg<tm2.1(PML/RARA)Ley> PMID:12750176
- Etv6 (ets variant 6): Etv6<tm1.1(RUNX1,hsb5)Lvdw>/Etv6<+> PMID:21628403
- Fli1 (Fli1 proto-oncogene, ETS transcription factor): Fli1<tm1Ber>/Fli1<tm1Ber> PMID:8649378; Fli1<tm1Ber>/Fli1<+> PMID:8649378
- Gpx7 (glutathione peroxidase 7): Gpx7<tm1Whle>/Gpx7<tm1Whle> PMID:23123197
- Hmga1 (high mobility group AT-hook 1): Hmga1<tm1Afus>/Hmga1<tm1Afus> PMID:16510570
- Hr (Hr, lysine demethylase and nuclear receptor corepressor): Hr<hr>/Hr<hr> PMID:186616
- Igh (immunoglobulin heavy chain complex): Igh<tm1.1(Tag)Rwhe>/Igh<+> PMID:19332766; Igh<tm2.1(Tag)Rwhe>/Igh<+> PMID:19332766
- Ikzf1 (IKAROS family zinc finger 1): Ikzf1<plstc>/Ikzf1<+> PMID:12871645; Ikzf1<tm1Kge>/Ikzf1<+> PMID:7585946
- Kitl (kit ligand): Kitl<Sl>/Kitl<Sl-d> PMID:319242
- Kmt2a (lysine (K)-specific methyltransferase 2A): Kmt2a<tm1(AFF1)Ksy>/Kmt2a<+> PMID:16551973; Kmt2a<tm2(MLLT3)Thr>/Kmt2a<tm2(MLLT3)Thr> PMID:16551973; Kmt2a<tm2(MLLT3)Thr>/Kmt2a<+> PMID:10393173
- Mirc30: Mirc30<tm1.2Rdf>/Mirc30<tm1.2Rdf> PMID:20060366
- Nf1 (neurofibromin 1): Nf1<tm1Tyj>/Nf1<+> PMID:7920653
- Phf6 (PHD finger protein 6): Phf6<tm1.2Avo>/Phf6<+> PMID:30755422
- Pten (phosphatase and tensin homolog): Pten<tm1Mak>/Pten<+> PMID:9799734; Pten<tm1Rps>/Pten<+> PMID:9990064
- Rad50 (RAD50 double strand break repair protein): Rad50<tm2Jpt>/Rad50<tm2Jpt> PMID:12208847
- Rbm15 (RNA binding motif protein 15): Rbm15<tm1.1(MAL)Dgg>/Rbm15<tm1.1(MAL)Dgg> PMID:19287095
- Rgsc142: Rgsc142/Rgsc142<+>
- Samd9l (sterile alpha motif domain containing 9-like): Samd9l<tm1Homy>/Samd9l<tm1Homy> PMID:21412262; Samd9l<tm1Homy>/Samd9l<+> PMID:21412262; Samd9l<tm1Homy>/Samd9l<tm1Homy> PMID:22716256
- Smap1 (small ArfGAP 1): Smap1<tm1.1Sata>/Smap1<tm1.1Sata> PMID:23434593
- Soat1 (sterol O-acyltransferase 1): Soat1<ald>/Soat1<ald>
- Spi1 (Spi-1 proto-oncogene): Spi1<tm1.1Dgt>/Spi1<tm1.1Dgt> PMID:15146183; Spi1<tm1.3Dgt>/Spi1<tm1.3Dgt> PMID:16311598; Spi1<tm1.3Dgt>/Spi1<tm1.3Dgt> PMID:15146183
- Tet2 (tet methylcytosine dioxygenase 2): Tet2<tm1.1Mjxu>/Tet2<tm1.1Mjxu> PMID:21803851; Tet2<tm1.1Mjxu>/Tet2<+> PMID:21803851
- Tnfrsf13b (tumor necrosis factor receptor superfamily, member 13b): Tnfrsf13b<tm1Vmd>/Tnfrsf13b<tm1Vmd> PMID:12594954
- Trp53 (transformation related protein 53): Trp53<tm1Tyj>/Trp53<+> PMID:17906694; Trp53<Bbl>/Trp53<Bbl>; Trp53<bhy>/Trp53<bhy>; 1 more
- Tusc2 (tumor suppressor 2, mitochondrial calcium regulator): Tusc2<tm1Avi>/Tusc2<+> PMID:17318811

Further genes annotated to more specific terms (10):
Sipa1, Cdkn2a, Zfand2b, Mcm4, Rigi, Chordc1, Irf8, Alox15, Esr2, Nfe2
